Thalassemia Intermedia
Homo sapiens, DisGeNET, curated associations

UMLS: C0271979
Class: Disease or Syndrome

Associated genes (12):
- HBA2 (hemoglobin subunit alpha 2): score 0.40; CTD; 1 papers
- HBB (hemoglobin subunit beta): score 0.40; CTD; 6 papers
- EPO (erythropoietin): score 0.33; CTD; 1 papers
- TFRC (transferrin receptor): score 0.33; CTD; 1 papers
- HAMP (hepcidin antimicrobial peptide): score 0.32; CTD; 1 papers
- CAD (carbamoyl-phosphate synthetase 2, aspartate transcarbamylase, and dihydroorotase): score 0.30; CTD; 1 papers
- DHODH (dihydroorotate dehydrogenase (quinone)): score 0.30; CTD; 1 papers
- LCN2 (lipocalin 2): score 0.30; CTD; 1 papers
- TFR2 (transferrin receptor 2): score 0.30; CTD; 1 papers
- UMPS (uridine monophosphate synthetase): score 0.30; CTD; 1 papers
- CACNA1H (calcium voltage-gated channel subunit alpha1 H): score 0.30; CTD; 1 papers
- HBB-LCR: score 0.30; CTD; 0 papers
